Disease: generalized epilepsy with febrile seizures plus 2
Species: Rattus norvegicus
Database: Rat Genome Database disease ontology annotations
Description: A generalized epilepsy with febrile seizures plus that has material basis in heterozygous mutation in SCN1A on chromosome 2q24.3.
Identifier: DOID:0111294
Synonyms: GEFS+2; GEFS+, type 2; GEFSP2; generalised epilepsy with febrile seizures plus 2; generalised epilepsy with febrile seizures plus type 2; generalized epilepsy with febrile seizures plus, type 2
Parent terms: is a generalized epilepsy with febrile seizures plus
Evidence codes: ISO sequence orthology

Genes annotated directly (1):
- Scn1a (sodium voltage-gated channel alpha subunit 1): ISO from CTD; ISO from OMIM; ISO PMID:10742094; 1 more
